# prostaglandin secretion (GO:0032310)

Organism: Gallus gallus
Source: miEAA, GO Annotations indirect mature

microRNAs (1):
gga-miR-2131-5p
